Organism: Homo sapiens
Source: ChEA3 tissue library, upper GI
Content: genes co-expressed with the factor in samples of this tissue

Co-expressed genes (300):
RPLP1P6 RPS11P7 TIMM8BP2 UBE2D3P1 HNRNPCP2 RP11-436J20.1 RP13-15M17.1 RP11-458F8.3 RPSAP29 CTD-2161E19.1 MYOM2 RP11-586D19.1 RGS3 LACTB RP11-428J1.2 HNRNPA3P6 ZNF239 GPR62 AC091633.2 RPL37P15 CKLF-CMTM1 SRARP RPL34P23 HNRNPA3P3 NAA16
LAT2 CRIPTO3 RP11-124L9.6 ZNF260 DEPDC7 RP11-864N7.2 P2RX3 RP11-486M3.3 RPS26P47 PDPN RPL21P108 ANAPC7 RP11-40C6.2 CDC40 PCBP4 BSN RP11-212P7.1 ZNF404 YIPF7 CRLF2 AC008753.3 HDAC4 RP11-373E16.1 RPLP1P11 ACOT8
MRNIP ARIH2OS AC007040.11 HMGB1P20 RP11-83M16.3 SMG9 BNIP1 RP5-994D16.12 KCNAB3 PCBD1 RP11-203F10.6 SH3GL1P3 NAGS ZNF826P RP11-977G19.10 LRRC9 RPL37P23 RCHY1 MST1L RP11-301M17.1 NEU3 FOXS1 ZNF254 AC016712.2 CYP3A7-CYP3A51P
MTRNR2L5 PIK3CA SUGT1P3 ZNF321P PRR5 PKP2 RP11-261B23.2 TEX35 RPS26P3 CTC-425K20.1 RPL7P1 AKAP9 MOK ZNF827 FZD8 FN3K XXBAC-BCX105G6.12 TRAPPC9 ZNF90 ATP6V0E2 RP11-15G8.1 LRTOMT CGB1 TLK1 NFKBIL1
GPLD1 ZNF433 SDHAP3 CBARP TFAP4 SCML4 STING1 UQCRC2P1 NDUFA9P1 OPRD1 RP11-395C17.1 RP11-317B7.2 AC126365.1 CFL1P7 EPB41L2 GRIN2B CD177P1 RPL9P32 ADAT2 CIDEB POM121L8P MTCO2P19 SKAP2 AP000936.1 RP11-477G18.2
RP11-229A12.2 CERS1 MRPL38 C1D PRKN NECTIN4-AS1 KIAA1755 RPL39P28 DNPEP DAQB-331I12.15 CASP5 RPL35AP32 LAMTOR3 CCDC66 EIF1P7 MAGOHB RP11-613H2.2 TMEM70 CYP1A1 GUCA2A FAM162A CATIP SLC25A5P3 RP11-445P17.5 DLEC1
MED30 CMTM2 MICA SH2D6 CYLD CYP2C9 RPS19P1 ZNF844 MASTL QTRT2 RAD1 HECTD2 CXADR YBX1P1 CFAP74 AC016727.3 NFRKB MRPS18A CFAP119 ZNF584 HPSE2 RP11-26H16.1 RPL21P135 DEAF1 PTPN2
AGBL2 SLC26A3 RPSAP6 RP11-211A18.2 CDC42P6 EPPIN TRAPPC5 CEP250 PMS2 THOC1 CD96 RP11-460G11.2 PRLHR RPS10P2 AP006285.1 AP006285.2 ALG11 BCL9 PEAR1 SNRPCP13 NDUFAF1 RP5-961K14.2 HOXB4 CLCN3P1 CYP4Z1
DNAH9 H3C4 GAMT GABBR1 RGS9 RP11-331G2.6 FAM124B TPTE2P6 SVIP SETDB2 RPS7P11 RPL21P104 TIMMDC1 CYP4V2 DPT RP11-347H15.2 RPL23AP48 GUSBP9 PUSL1 FBLN5 ALKBH8 CIMIP2A NOXO1 IL31RA NBR2
PPP1R1B RPS3AP47 SLC35D1 MRPL37P1 CDHR4 TMEM138 CH17-248H7.3 RP11-9J18.1 NOP9 RP11-29H23.5 ZNF716 TUBD1 CTD-2651B20.5 ALDH8A1 SNX2 PLEKHH2 PPAT ADA2 MEIS3P1 CTC-543D15.1 ATG7 RFX3 UIMC1 SIKE1 PALD1
KIN OR2T1 RP11-539D10.2 RPL21P39 IGHD2-8 DUX4L25 RP11-162A23.5 OR8U3 AC110926.4 PPY2P SNRPCP18 WDR31 BLVRA ELOCP10 ELOCP34 PLPP2 IGKV3OR2-5 STYXL2 DENR NIT1 C2orf76 EFCAB7 RP11-176H8.1 OR7D4 NDUFA5P8
DUX4L20 DUX4L22 DUX4L23 DUX4L24 RP11-21I4.4 RP11-738O11.12 RP11-740N7.3 RP11-703I16.2 KBTBD6 RP11-20D14.4 VN1R17P RP11-536C10.22 PPP2R3B RP11-730A19.5 FLCN AC087392.1 AC004074.4 RP11-390K5.1 RP11-1324A7.2 AC005176.1 ZNF836 TUT1 RP11-359P18.6 SLC7A2 CT47A11

Transcription factor: ZNF157 (zinc finger protein 157)
